Organism: Mus musculus
Source: Mouse Genome Informatics, Mammalian Phenotype annotations of single-gene genotypes

Genes whose perturbation gives this phenotype (44):
- Aft (abnormal feet and tail): Aft/Aft<+> PMID:12514744
- Atr (ataxia telangiectasia and Rad3 related): Atr<tm1Ofc>/Atr<tm1Ofc> PMID:19620979
- B4galt1 (UDP-Gal:betaGlcNAc beta 1,4- galactosyltransferase, polypeptide 1): B4galt1<tm1Shur>/B4galt1<tm1Shur> PMID:9013935
- Brca1 (breast cancer 1, early onset): Brca1<tm5.1Cxd>/Brca1<tm5.1Cxd> PMID:19996295
- Cisd2 (CDGSH iron sulfur domain 2): Cisd2<tm1Tfts>/Cisd2<tm1Tfts> PMID:19451219
- Ctnnb1 (catenin beta 1): Ctnnb1<tm1(Nfkbia)Rsu>/Ctnnb1<+> PMID:11585809
- Edaradd (EDAR associated via death domain): Edaradd<cr>/Edaradd<cr> PMID:24539712
- Egfr (epidermal growth factor receptor): Egfr<tm2(EGFR)Wag>/Egfr<tm2(EGFR)Wag> PMID:12925580
- Fbxo11 (F-box protein 11): Fbxo11<tm2a(EUCOMM)Wtsi>/Fbxo11<tm2a(EUCOMM)Wtsi> PMID:25827072
- Fgf10 (fibroblast growth factor 10): Fgf10<tm1Ska>/Fgf10<tm1Ska> PMID:11062007
- Fgfr2 (fibroblast growth factor receptor 2): Fgfr2<tm3Dsn>/Fgfr2<tm3Dsn> PMID:14530295
- Fig4 (FIG4 phosphoinositide 5-phosphatase): Fig4<plt1>/Fig4<plt1> PMID:17572665
- Gorab (golgin, RAB6-interacting): Gorab<Gt(XG183)Byg>/Gorab<Gt(XG183)Byg> PMID:26967474
- Gsdma3 (gasdermin A3): Gsdma3<Rim3>/Gsdma3<Rim3> PMID:9434940; Gsdma3<Rim3>/Gsdma3<+> PMID:9434940
- Igf1r (insulin-like growth factor I receptor): Igf1r<tm1Arge>/Igf1r<tm1Arge> PMID:8402901
- Irf6 (interferon regulatory factor 6): Irf6<tm1Mjd>/Irf6<tm1Mjd> PMID:17041603
- Itgb6 (integrin beta 6): Itgb6<tm1Des>/Itgb6<tm1Des> PMID:8666675
- Kl (klotho): Kl<kl>/Kl<kl> PMID:9363890
- Ksr1 (kinase suppressor of ras 1): Ksr1<tm1Kole>/Ksr1<tm1Kole> PMID:12874031
- Lama5 (laminin, alpha 5): Lama5<tm1.1Mggte>/Lama5<tm1.1Mggte> PMID:28735299
- Lef1 (lymphoid enhancer binding factor 1): Lef1<tm1Rug>/Lef1<tm1Rug> PMID:7958926
- Lgr4 (leucine-rich repeat-containing G protein-coupled receptor 4): Lgr4<tm1.1(cre/ERT2)Npa>/Lgr4<tm1.1(cre/ERT2)Npa> PMID:24680895
- Lhx2 (LIM homeobox protein 2): Lhx2<tm1Lcar>/Lhx2<tm1Lcar> PMID:20386748
- Lmna (lamin A): Lmna<tm2Stw>/Lmna<tm2Stw> PMID:12748643
- Mpv17 (MpV17 mitochondrial inner membrane protein): Mpv17/Mpv17 PMID:18818194
- Mpzl3 (myelin protein zero-like 3): Mpzl3<rc>/Mpzl3<rc> PMID:12514744
- Mta2 (metastasis-associated gene family, member 2): Mta2<tm1.1Yzha>/Mta2<tm1.1Yzha> PMID:18353770
- Ncoa6 (nuclear receptor coactivator 6): Ncoa6<tm1Hhs>/Ncoa6<+> PMID:15143190
- olt (oligotriche): olt/olt PMID:19002527
- Pds5a (PDS5 cohesin associated factor A): Pds5a<tm1.1Alos>/Pds5a<tm1.1Alos> PMID:24141881
- Pnn (pinin): Pnn<tm1Sps>/Pnn<tm1Sps> PMID:17654715
- Prss8 (serine protease 8 (prostasin)): Prss8<fr>/Prss8<tm1.1Hum> PMID:20201958
- Scd1 (stearoyl-Coenzyme A desaturase 1): Scd1<ab>/Scd1<ab> PMID:17738154
- Sfn (stratifin): Sfn<Er>/Sfn<Er> PMID:479550
- Slc27a4 (solute carrier family 27 (fatty acid transporter), member 4): Slc27a4<wrfr>/Slc27a4<wrfr> PMID:12697906
- snthr: snthr/snthr PMID:15541636
- snthr2: snthr2/snthr2 PMID:15541636
- St14 (suppression of tumorigenicity 14 (colon carcinoma)): St14<tm1Bug>/St14<tm1Bug> PMID:12032844
- Stag1 (STAG1 cohesin complex component): Stag1<Gt(P099A04)Wrst>/Stag1<Gt(P099A04)Wrst> PMID:22415368
- Tal1 (T cell acute lymphocytic leukemia 1): Tal1<Hpt>/Tal1<+> PMID:1836514
- Trp63 (transformation related protein 63): Trp63<tm1.1Elrf>/Trp63<tm1.1Elrf> PMID:19570515
- Trps1 (transcriptional repressor GATA binding 1): Trps1<tm1.1Shiv>/Trps1<tm1.1Shiv> PMID:12446778; Trps1<tm1.1Shiv>/Trps1<+> PMID:12446778; Trps1<tm1Ymur>/Trps1<tm1Ymur> PMID:25514040
- Twist2 (twist basic helix-loop-helix transcription factor 2): Twist2<tm1(cre)Dor>/Twist2<tm1(cre)Dor> PMID:12553906
- Zdhhc13 (zinc finger, DHHC domain containing 13): Zdhhc13<Gt(AC0492)Wtsi>/Zdhhc13<Gt(AC0492)Wtsi> PMID:23077216

Phenotype: decreased hair follicle number
fewer number of the epidermal invaginations from which the hair shaft develops
Identifier: MP:0000379
Synonyms: reduced hair follicle number
Parent terms: is a abnormal hair follicle morphology
